# MLXIPL (MLX interacting protein like)

Organism: Homo sapiens
Source: ChEA3 tissue library, ovary
Content: genes co-expressed with the factor in samples of this tissue

Co-expressed genes (300):
ITIH4, ITIH1, ASGR1, CLEC4G, AGXT, SARDH, ADH1A, GCGR, AMBP, ACSM2A, SLC22A7, RBP4, PROC, MAT1A, KHK, SERPINA1, APOA5, NR1I3, HPX, ALDH4A1, SLC25A47, VTN, GLYCTK, LDHD, TFR2,
HPR, FTCD, UGT1A1, A1BG, AGT, CYP27A1, APOF, ARG1, SERPINA6, HGFAC, PON3, SLC27A5, ABCC6, SLC30A10, FGL1, MOGAT2, ALDOB, ABAT, DBH, SLC13A5, PGLYRP2, SERPINF2, GC, ADAMTS13, HSD17B6,
CYP8B1, HAMP, AGMAT, ASPDH, C3P1, ADH1C, CYP2D6, APOA1, GPT, LIPC, CYP4A11, TTR, BHMT, ANGPTL6, UPB1, MTND4P20, APOH, HRG, PRODH2, HAAO, C8A, SULT2A1, CYP2A6, C8G, ITIH3,
SLC22A1, CYP2C8, INHBC, ACOX2, F2, PCK1, BHMT2, NR1I2, TMPRSS6, GDF7, SLC38A3, ABCG8, RDH16, HJV, SERPINA4, PKLR, SLC6A1, SLC2A2, TAT, APOC3, CD5L, AHSG, SERPINA11, CHRNA4, APOA2,
EPHX2, FGA, KNG1, TF, SLC10A1, SLC28A1, HAO1, KRT17P8, OIT3, APOB, ASGR2, NPC1L1, C8B, LECT2, APCS, CYP2E1, IGFALS, FGG, UGT1A4, A1CF, MASP2, F9, ADH1B, UGT2B4, CYP2C9,
ALB, ADH4, RBP5, C4BPA, SERPINA3, ALDH1L1, SLCO1B1, PAH, CDHR5, CFHR1, INS-IGF2, ASPG, SORD, LBP, ADH6, RORC, HPD, CPN2, ORM1, APOC2, REEP6, SLC38A4, AKR1C4, APOC1P1, HSD17B13,
CDO1, UROC1, GLS2, CPN1, SLC7A9, GPLD1, RP11-162P23.2, HYAL1, HAGH, ACADS, PLG, APOC4-APOC2, G6PC1, AZGP1, FETUB, SERPINC1, CHDH, CYP4F2, F10, FCN2, SMLR1, DNASE1L3, F11, MBL2, TMEM140,
STARD10, ACSM5, C6, HNF4A, F7, GLYAT, ARSL, HABP2, KLF4P1, AMN, BAAT, DPYS, AKR7A3, CCND2P1, CPB2, GBP7, CHST13, TTC38, GPD1, SERTM2, F12, RP13-1032I1.10, COLEC11, C2orf72, DHODH,
PON1, SAA4, TST, KLKB1, SERPINA7, TM4SF4, ACSM2B, SLCO2B1, AFM, PLA2G12B, SLC16A13, GDF2, RP5-966M1.6, F13B, CFHR3, TMEM176A, ALDH2, APOC1, RXRA, GLTPD2, PPARA, KLF15, CYP1A2, C9, ITIH2,
CFHR5, ORM2, TTPA, CYP3A4, TMEM176B, FCGRT, SERPINA10, ORMDL3, PITPNM2, FMO3, APOE, LRG1, AKR1D1, GNMT, ANGPTL3, FURIN, RP1-209B9.2, DCAKD, TKFC, AGXT2, SEC14L4, AC114812.5, LRRC3, OTC, CYP7A1,
SLC43A1, ARHGEF10L, LCAT, CIDEB, PROZ, SRD5A2, CFHR2, FGB, NR1H4, DMGDH, ABCG5, PIPOX, ATF5, ADAMTSL2, MST1P2, SLC25A18, TIPE1, CYP2C19, HPN, KANK1, CYB5A, PFKFB1, MT1G, NEU4, FBP1,
FUOM, CROCCP2, SCAND3, NAGS, ECHDC2, PZP, TM4SF5, RP11-959F10.6, ACAA1, NR0B2, MSRB1, SLC39A5, APOA4, UGT2B10, GCK, MST1L, GHR, FABP1, POM121L14P, NMRK1, ARL2BPP7, MAN2B2, ATP2B2, GLYATL1, TPPP2
